# RGS6 human tf ARCHS4 coexpression

Organism: Homo sapiens
Source: Enrichr library ARCHS4 TFs Coexp
Set type: genes whose expression correlates most with the named gene across public RNA-seq samples
Resource: http://amp.pharm.mssm.edu/archs4

Genes (299):
DDX11L5 CTSA FAXDC2 LIMS1 GFI1B CCDC175 TAL1 H2AC6 PRKAR2B PRKCB OR7E36P GRIK4 TUBA4A PTPRZ1 AK5 KIF2A CD226 RRM2P3 GUCY1B1 PTPN18 SMOX AC006116.27 HEXIM2 TREML1 CXCR2P1
LIMS3 PDZK1IP1 PPBP CADM3 PTCRA E2F6P4 THEM5 RAB27B CABP5 GP1BA MCUR1 AQP10 YWHAH RPH3A SLC17A7 CCDC92 PTGS1 SCGB1C2 DYTN PF4V1 MAP1A OST4 LRRC32 EFNB3 RP11-142C4.5
ESAM WBP2 CEND1 RP11-578F21.9 SNN F13A1 MAX WHAMMP3 RABGAP1L AGBL5 ANKDD1B SYN2 ACRBP TNFSF4 LY6G6F UXS1 AVPR1A SLFN14 TTC7B GASK1A SEC14L5 CAMK2A CDC14B PHF24 GNB5
NAT8B TSPAN33 TRAPPC1 TP53TG3B ELOVL7 RGS18 UBXN11 DAPP1 MEIS1 OSBP2 SVIP ACSBG1 NT5M XXBAC-BPG32J3.20 ASS1P1 SPOCD1 SCN1B CLDN5 SLC24A3 TM6SF1 GAS2L1 OR2B6 MYZAP PLA2G12A CLU
ILK SLC12A5 AP000705.8 CARD19 CA2 FRMD3 TPTEP1 MORC1 SELP PCYT1B RP11-569D9.5 VN1R110P ARHGEF9 EHD3 EVA1C CDKN2D TP53TG3D SNAP23 MLH3 TRIM9 ZNF365 DDX11L2 EFHC2 ENKUR SNCA
CDIP1 CFAP161 VEPH1 GMPR ARHGAP18 CMTM5 C12orf76 RP11-203M5.6 RAB31 GNAZ FAIM2 TMC3 METTL21EP SLC1A3 PCGF5 GSTA6P KCNA2 PIP4P2 UGT2B28 LOC100421166 DDX11L9 CPNE5 SLA2 AKAP19 WASF3
MPIG6B ZMYND12 GGTA1P LGI3 ABLIM3 TP53TG3F RNF212B CAMTA1 MFSD2B ITGA2B CHN1 RNF11 TREML3P SCFD2 CTD-3214H19.16 PRKAR1B DDX11L10 GPM6B NT5C3A KIF5A HBQ1 HACD4 TLR5 ZNF185 DFFB
SMIM5 ALOX12 MMD RNF208 RGS10 CETP LANCL3 SV2B MPP1 MPL CALM3 LOXHD1 GRIN2A SPX LGALS12 PIP4K2A VSIG2 SEPTIN5 RP3-370M22.8 EMC3 GP6 DMTN MINDY1 GRB14 GLYATL1P1
PPBPP2 RSU1 KCND3 TRBV7-5 PEAR1 DAMA-236L13.19 BEND6 ZGLP1 RAB6B RAB37 SLC35D3 CAVIN2 PGRMC1 ITGB3 MFSD1 XK TUBB1 RUFY1 SYT11 LGALSL DLGAP1 TMEM140 MAP3K7CL TRIM58 SMPD4P1
MTURN GCOM1 BMP6 KIF28P NCOA4 MIR1199 KCNJ4 SPDYC CTDSPL APC UBL4A P2RY12 GRAP2 ABAT LY6G6E SH3BGRL2 ATP2B2 ARHGAP6 OR2W3 STAT3 RP11-142C4.4 NCK2 MTPN FGF1 DDX11L16
GNAO1 TUBA8 ENDOD1 EGF MARCHF2 AC112198.1 DDX11L1 CALM1 NRGN RAB4A GPR55 SPANXN4 LEPROT CATSPER1 NCBP2L CPNE6 PXT1 TMEM40 MFAP3L TMEM91 CLEC1B BEND2 ST3GAL3 H3C10 GP9
WHAMMP2 SEPTIN7 DNM3 PTP4A2P2 GNG11 TRIM40 PRUNE1 RP11-1180F24.1 PLAAT1 LSMEM1 LYPLAL1 PLEKHA8P1 GP1BB FO538757.2 CLEC2L AL356053.1 ANO6 RPL23AP7 CHRNA2 PPP1R14A KIAA0513 TRAPPC3L NDRG4 PF4
